Organism: Rattus norvegicus
Source: Alliance of Genome Resources disease annotations
Evidence codes: IEA electronic annotation

Associated genes (2):
- Sh2b2 (SH2B adaptor protein 2): implicated via orthology, IEA based on Lnk (Dme)
- Sh2b1 (SH2B adaptor protein 1): implicated via orthology, IEA based on Lnk (Dme)

Disease: chromosome 16p11.2 deletion syndrome, 220-kb
A chromosomal deletion syndrome that is characterized by developmental delay, mild intellectual disability and autism spectrum disorder and that has material basis in a partial deletion of the short arm of chromosome 16, specifically a deletion of a 220-kb region on chromosome 16p11.2 (chr16:28.73-28.95 Mb) encompassing approximately 9 genes, including the SH2B1 gene.
Identifier: DOID:0060398
Synonyms: chromosome 16p11.2 deletion syndrome; distal 16p11.2 microdeletion syndrome
Parent terms: is a chromosomal deletion syndrome
